jejunum
Sus scrofa, TISSUES (Jensen lab), knowledge channel; confidence from 1 to 5

The section of the small intestine that comprises the first two fifths beyond the duodenum and that is larger, thicker-walled, and more vascular and has more circular folds than the ileum.

Identifier: BTO:0000657
Parent terms: part of small intestine
Aspect: BrendaTissueOBO

Genes annotated directly (2):
- SORBS2 (sorbin and SH3 domain containing 2): confidence 4, UniProtKB-RC
- GUCA2B (guanylate cyclase activator 2B): confidence 4, UniProtKB-RC
